# atrioventricular valve stenosis

Organism: Mus musculus
Source: Mouse Genome Informatics, Mammalian Phenotype annotations of single-gene genotypes

abnormal narrowing or constriction of either one or both of the atrioventricular valves

Genes whose perturbation gives this phenotype (1):
- Hbegf (heparin-binding EGF-like growth factor): Hbegf<tm1Dcl>/Hbegf<tm1Dcl> PMID:12773386

Further genes annotated to more specific terms (6):
- b2b464Clo
- b2b635Clo
- Cntrl (centriolin)
- Gja5 (gap junction protein, alpha 5)
- Hey2 (hairy/enhancer-of-split related with YRPW motif 2)
- Rxra (retinoid X receptor alpha)

Identifier: MP:0031575
Synonyms: AV valve stenosis; stenotic atrioventricular valve; stenotic atrioventricular valves; stenotic AV valve
Parent terms: is a abnormal atrioventricular valve morphology
Child terms with annotated genes: mitral valve stenosis (4); tricuspid valve stenosis (2)
